Set: MP:0010401 increased skeletal muscle glycogen level
Species: Mus musculus
Database: Enrichr library MGI Mammalian Phenotype 2017
Set type: genes associated with a phenotype

Genes (10):
Phka1, Lmod3, Pfkm, Pygm, Cthrc1, Ckm, Agl, Acacb, H6pd, Gbe1
